regulation of smooth muscle contraction (GO:0006940)
Mus musculus, miEAA, GO Annotations indirect mature

microRNAs (47):
mmu-miR-200b-3p mmu-miR-200c-3p mmu-miR-295-3p mmu-miR-466d-5p mmu-miR-17-5p mmu-miR-181a-5p mmu-miR-302b-3p mmu-miR-878-5p mmu-miR-3471 mmu-miR-509-5p mmu-miR-710 mmu-miR-466l-5p mmu-miR-294-3p mmu-miR-203-3p mmu-miR-466k mmu-miR-3110-5p mmu-miR-301b-3p mmu-miR-466i-5p mmu-miR-19b-3p mmu-miR-5125 mmu-miR-26a-5p mmu-miR-5127 mmu-miR-105 mmu-miR-34b-5p mmu-miR-541-5p
mmu-miR-200a-3p mmu-miR-712-5p mmu-miR-340-5p mmu-miR-24-3p mmu-miR-302d-3p mmu-miR-1927 mmu-miR-344-3p mmu-miR-297a-5p mmu-miR-291a-3p mmu-miR-9-5p mmu-miR-1981-5p mmu-miR-344c-3p mmu-let-7b-5p mmu-miR-3470b mmu-miR-429-3p mmu-miR-3087-3p mmu-miR-125b-2-3p mmu-miR-150-5p mmu-miR-1971 mmu-miR-425-5p mmu-miR-302a-3p mmu-miR-145a-5p
